Disease: cataract 45
Species: Homo sapiens
Database: Rat Genome Database disease ontology annotations
Description: A cataract that has material basis in homozygous mutation in the SIPA1L3 gene on chromosome 19q13.
Identifier: DOID:0110262
Synonyms: CTRCT45
Parent terms: is a autosomal recessive disease; is a cataract
Evidence codes: IAGP association of genotype and phenotype

Genes annotated directly (1):
- SIPA1L3 (signal induced proliferation associated 1 like 3): IAGP from ClinVar; IAGP from OMIM; IAGP from ClinVar PMID:25741868; 1 more
